# gonadal dysgenesis

Organism: Rattus norvegicus
Source: Alliance of Genome Resources disease annotations
Evidence codes: IEA electronic annotation; IMP mutant phenotype

A disorder of sexual development that is characterized by a progressive loss of germ cells on the developing gonads of an embryo.

Associated genes (6):
- Tspyl1 (TSPY-like 1): implicated via orthology, IEA based on TSPYL1 (Hsa)
- Nr5a1 (nuclear receptor subfamily 5, group A, member 1): implicated, IMP PMID:16467257
- Cbx2 (chromobox 2): implicated via orthology, IEA based on CBX2 (Hsa)
- Stard13 (StAR-related lipid transfer domain containing 13): implicated via orthology, IEA based on cv-c (Dme)
- Dlc1 (DLC1 Rho GTPase activating protein): implicated via orthology, IEA based on cv-c (Dme)
- Stard8 (StAR-related lipid transfer domain containing 8): implicated via orthology, IEA based on STARD8 (Hsa), cv-c (Dme)

Further genes annotated to more specific terms (46):
Akp3, Akr1c1, Akr1c12l1, Akr1c13, Akr1c14, Akr1c19, Akr1c2, Akr1c3l1, Alpi, Alpl, Alpp, Bmp15, Clpp, Cyp11a1, Dap3, Dhh, Dhx37, Eral1, Esr2, Fancl, Fshr, Hars1, Hars2, Hrob, Hsd17b4,
Igf1, Igfbp3, Lars2, Lmna, Map3k1, Mcm9, Mrps22, Nr0b1, Nr2f2, Nup107, Psmc3ip, Sohlh1, Sox9, Spidr, Sry, Sry3A, Twnk, Vdr, Zfpm2, Zmat2, Zswim7

Identifier: DOID:14447
Synonyms: gonadal agenesis; gonadal dysgenesis syndrome
Parent terms: is a disorder of sexual development; is a hypogonadism
Child terms with annotated genes: Perrault syndrome (9); dilated cardiomyopathy-hypergonadotropic hypogonadism syndrome (1); 46,XX sex reversal (5); 46,XY complete gonadal dysgenesis (22); 46 XX gonadal dysgenesis (15); Turner syndrome (3)
